Organism: Homo sapiens
Source: GenCC gene-disease validity submissions

Genes (2):
- CLMP (CXADR like cell adhesion molecule): supportive (autosomal recessive, Orphanet) PMID:22155368
- FLNA (filamin A): supportive (autosomal recessive, Orphanet) PMID:23037936

Disease: congenital short bowel syndrome
Identifier: MONDO:0014097
